BTBD9 (Homo sapiens): relations recorded in MSigDB transcription factor motif sets

BTBD9 has its expression controlled by GCM1; KLF12; LEF1; MSX1.